Organism: Homo sapiens
Source: MSigDB 2026.2.Hs, GO biological process

Members (32):
- SPI1 (Spi-1 proto-oncogene)
- STXBP6 (syntaxin binding protein 6)
- NCKAP1L (NCK associated protein 1 like)
- GNAI2 (G protein subunit alpha i2)
- IL1RAPL1 (interleukin 1 receptor accessory protein like 1)
- ATP9A (ATPase phospholipid transporting 9A)
- ADRA2A (adrenoceptor alpha 2A)
- SYT4 (synaptotagmin 4)
- LGALS9 (galectin 9)
- CBARP (CACN subunit beta associated regulatory protein)
- RAB7A (RAB7A, member RAS oncogene family)
- CD84 (CD84 molecule)
- HLA-F (major histocompatibility complex, class I, F)
- VPS4B (vacuolar protein sorting 4 homolog B)
- WDR41 (WD repeat domain 41)
- C9orf72 (C9orf72-SMCR8 complex subunit)
- CCR2 (C-C motif chemokine receptor 2)
- PRKN (parkin RBR E3 ubiquitin protein ligase)
- ANXA1 (annexin A1)
- RAB33B (RAB33B, member RAS oncogene family)
- CEACAM1 (CEA cell adhesion molecule 1)
- STXBP3 (syntaxin binding protein 3)
- RAP1BL (RAP1B like (pseudogene))
- FMR1 (fragile X messenger ribonucleoprotein 1)
- RAP1B (RAP1B, member of RAS oncogene family)
- RAP1A (RAP1A, member of RAS oncogene family)
- REST (RE1 silencing transcription factor)
- CDK5 (cyclin dependent kinase 5)
- SMCR8 (SMCR8-C9orf72 complex subunit)
- SNCA (synuclein alpha)
- FCGR2B (Fc gamma receptor IIb)
- CD300A (CD300a molecule)

Set: GOBP_NEGATIVE_REGULATION_OF_EXOCYTOSIS
negative regulation of exocytosis
Exact source: GO:0045920
